Organism: Homo sapiens
Source: Enrichr library Rummagene signatures
Set type: gene sets mined from supplementary tables of open-access papers
Resource: https://rummagene.com/

Labelled up (1751):
AAMDC, AAMP, ABCA1, ABCA3, ABCC3, ABCG1, ABHD11, ABHD2, ABL1, ABL2, ABLIM3, ABR, ABTB2, ABTB3, ACKR3, ACOT7, ACSF2, ACTA2, ACTN1, ACTR1B, ACVR1, ADAM12, ADAM15, ADAM19, ADAM23,
ADAM8, ADAMTS1, ADAMTS15, ADAMTS16, ADAMTS2, ADCK2, ADCY3, ADCY6, ADD1, ADGRE1, ADGRE2, ADGRE5, ADGRG1, ADGRG6, ADM, ADORA1, ADORA2B, ADRA1B, ADRB2, AEN, AFAP1, AFAP1L1, AGAP1, AGBL5, AGFG2,
AGPAT2, AGPAT3, AHNAK, AIDA, AIFM2, AK1, AKAP12, AKR1C1, AKR1C2, AKR1C3, AKR1C4, AKT1, ALAD, ALCAM, ALDH1A3, ALDH3A1, ALG2, AMDHD1, AMFR, AMIGO1, AMIGO2, AMOTL2, ANG, ANGPTL4, ANKRD1,
ANKRD33B, ANKS6, ANPEP, ANTXR1, ANTXR2, ANXA1, ANXA10, ANXA11, ANXA2, ANXA2P2, ANXA5, AOX1, AP1S2, AP5B1, APBB2, APLN, APLP1, APOE, APOL1, APOL2, APOL3, APOL4, AR, ARC, ARFGEF3,
ARHGAP23, ARHGAP26, ARHGAP29, ARHGAP31, ARHGDIA, ARHGDIB, ARHGEF11, ARHGEF28, ARHGEF40, ARL16, ARL2BP, ARL4C, ARL6IP1, ARL6IP6, ARL8A, ARMC9, ARPC1A, ARPC2, ARPC4, ARPC5L, ARRDC4, ARSJ, ASAP2, ASB6, ASB9,
ASL, ASPHD1, ASPHD2, ATF5, ATG16L1, ATG9A, ATIC, ATL1, ATOH8, ATOSB, ATOX1, ATP1B1, ATP5MC3, ATP6V0D1, ATP6V0E1, ATP6V0E2, ATP8B1, ATRAID, ATXN1L, AVPR2, AXL, B3GLCT, B3GNT2, B3GNT9, B4GALNT1,
B4GALNT3, B4GALT6, BACE1, BACE2, BACH1, BAD, BAG3, BAIAP2, BARD1, BATF3, BBLN, BCAM, BCAR1, BCAR3, BCL2L1, BCL7B, BDNF, BIN1, BIRC3, BIRC5, BLOC1S2, BLVRA, BMAL2, BMP2, BMP4,
BMPR2, BNC1, BNIP3, BOD1, BOD1L2, BOK, BORCS7, BRCA2, BRD3, BRI3, BRPF3, BRSK1, BTN2A1, BTN2A2, BTN2A3P, BTRC, BUB3, BZW1, C1GALT1C1, C1QL1, C1QTNF2, C1R, C2CD4C, C8G, CACNB3,
CACNG6, CALB2, CALM2, CALM3, CAMK1, CAMK2N2, CAPG, CAPN1, CAPN15, CAPN2, CAPN5, CAPNS1, CARD11, CARD19, CARD6, CASP8, CAVIN1, CAVIN2, CAVIN3, CBR3, CCBE1, CCDC102A, CCDC137, CCDC186, CCDC68,
CCDC69, CCDC93, CCDC9B, CCL2, CCL5, CCM2, CCN1, CCN2, CCND1, CCND3, CCNQ, CCRL2, CD109, CD274, CD44, CD47, CD59, CD63, CD68, CD7, CD74, CD82, CD99, CD99L2, CDC42EP2,
CDC42EP3, CDC42EP5, CDCA5, CDCA7L, CDCA8, CDCP1, CDH13, CDH2, CDH24, CDK5, CDK5R2, CDK6, CDKN1A, CDKN2D, CDKN3, CDT1, CEACAM1, CEACAM21, CEACAM5, CEACAM6, CEACAM7, CENPB, CENPO, CERCAM, CERS5,
CFAP68, CHIC2, CHMP3, CHPF, CHPF2, CHST1, CHST14, CHST15, CHST2, CHST3, CIB2, CIRSR, CIT, CITED4, CIZ1, CKAP2L, CKAP4, CLCF1, CLCN4, CLDN1, CLDN23, CLDN3, CLIC1, CLIP2, CLTB,
CMIP, CMKLR2, CMPK2, CNKSR3, CNN2, CNOT9, CNPPD1, CNPY3, CNTNAP1, COL13A1, COL17A1, COL18A1, COL5A1, COL6A1, COL6A2, COMMD1, COPS6, COPS8, COPS9, COPZ2, COQ10B, CORO2B, CORO7, COTL1, CPA4,
CPNE2, CPQ, CPT1A, CPZ, CRABP2, CRCP, CREB3, CRIM1, CRISPLD2, CRLF1, CRLF2, CRMP1, CROT, CRYL1, CS, CSF1, CSF2, CSF2RA, CSGALNACT2, CSRP1, CSRP2, CST3, CTDSP1, CTNNBIP1, CTSB,
CTSD, CTSF, CTSL, CTSO, CTSS, CTSV, CTSZ, CUEDC2, CXCL1, CXCL10, CXCL11, CXCL14, CXCL2, CXCL3, CXXC1, CYB5R2, CYBA, CYP20A1, CYP26B1, CYP2S1, CYP4F11, CYP4F12, CYP4F2, CYSRT1, CYTH1,
CYTH4, DAB2IP, DAGLA, DAP, DBNL, DCBLD2, DCLK1, DCPH1, DCTN1, DCUN1D3, DDX39A, DDX60, DENND1A, DGAT2, DHRS7, DHX58, DISP2, DKK1, DLG5, DLL1, DLX4, DMBT1, DMTN, DNAJB2, DNAJB5,
DNAJC5, DNASE2, DNER, DNLZ, DNMBP, DNPEP, DOLK, DOLPP1, DOP1B, DPF1, DRAM1, DRAP1, DTX3L, DTYMK, DUSP1, DUSP10, DUSP23, DUSP28, DUSP4, DUSP5, DUSP6, DYNC1I2, DYNLT1, E2F1, E2F4,
EBF4, EBI3, ECE1, ECM1, ECSCR, EDARADD, EDEM2, EDN1, EDN2, EEF1B2, EEIG2, EFHD2, EFNB1, EGFL7, EGFR, EHD1, EHD4, ELAPOR2, ELF4, ELFN2, ELOVL4, EMP1, EMP3, ENC1, ENDOD1,
ENG, ENO2, ENPP1, ENTPD6, EPCAM, EPHA2, EPHB2, EPHB4, EPS8, EPSTI1, ERAP1, ERCC1, ERGIC1, ERLIN1, ERP44, ESAM, ESM1, ETHE1, ETS1, ETV1, ETV4, ETV5, EVA1A, EVA1C, EVC,
EVI2A, EVI2B, EVI5L, EXOC7, EXT1, EXT2, F2R, F2RL1, F2RL2, F3, F8A1, F8A2, F8A3, FABP4, FADD, FAHD2A, FAHD2B, FAM107B, FAM114A1, FAM13B, FAM167A, FAM171A2, FAM171B, FAM20C, FAM229B,
FAM241B, FAM24A, FAM24B, FAM89B, FARP1, FBLIM1, FBLN5, FBN1, FBXL16, FBXO32, FBXW4, FCGRT, FCMR, FEN1, FEZ2, FGF2, FGFR1, FHL1, FHL2, FHL3, FHOD3, FIBCD1, FICD, FJX1, FKBP15,
FKBP9, FLI1, FLNA, FLNB, FLOT1, FMNL1, FMNL3, FMO4, FN1, FNDC3B, FOSL1, FOSL2, FOXC2, FOXD1, FOXF1, FOXL1, FOXL2, FOXQ1, FRMD5, FRMD6, FRZB, FST, FSTL1, FUCA1, FURIN,
FUT4, FXYD5, FZD1, FZD2, FZD4, FZD7, FZD8, GADD45A, GALNS, GALNT10, GALNT2, GAS6, GBA1, GBF1, GBP1, GBP2, GBP3, GBP5, GBX2, GEM, GFPT2, GGCX, GINM1, GINS2, GINS3,
GIPC1, GJB2, GJB3, GJC1, GLE1, GLI2, GLIPR2, GLT8D2, GLTP, GM2A, GMPPA, GMPR, GNA12, GNA15, GNAO1, GNB2, GNB5, GNG11, GNG4, GNS, GOLGA1, GOLGA2, GOLGA7B, GORASP2, GPAT3,
GPC1, GPER1, GPNMB, GPR107, GPR137, GPR137B, GPR153, GPR161, GPR176, GPR3, GPR39, GPRC5A, GPRC5B, GPRIN1, GPSM1, GPSM3, GRB10, GRINA, GRK5, GRN, GSDME, GSN, GSR, GSTO1, GSTP1,
GTF3C5, H1-2, H2AC18, H2AC19, H2AC4, H2AC8, H2AX, H2BC11, H2BC13, H2BC5, H3-3A, H3-5, H6PD, HBEGF, HCN2, HDAC4, HDLBP, HELZ2, HERC6, HGS, HGSNAT, HHAT, HIF1AN, HINT2, HIP1,
HIPK2, HIVEP3, HJURP, HKDC1, HLA-DMA, HLA-DRA, HLA-DRB1, HLA-DRB3, HLA-DRB4, HLA-DRB5, HM13, HMGA2, HOATZ, HOMER3, HOXA4, HOXB13, HOXB7, HOXB9, HOXD11, HOXD8, HOXD9, HPCAL1, HPS1, HPS6, HPSE,
HRAS, HRCT1, HRH1, HS1BP3, HSD17B11, HSD3B7, HSPA13, HTR1D, HTRA1, HYI, ICAM1, IDS, IER3, IER5, IFI27, IFI27L1, IFI27L2, IFI35, IFI44, IFIH1, IFIT1, IFIT1B, IFIT2, IFIT3, IFNGR2,
IGF2R, IGFBP3, IGFBP6, IGFBP7, IGSF3, IKBIP, IKBKE, IL10RB, IL11, IL15RA, IL18, IL1A, IL1B, IL22RA1, IL24, IL27RA, IL2RB, IL2RG, IL4I1, IL4R, IL6, IL7R, ILK, ILKAP, INAFM2,
INHBA, INPP1, INSIG2, INSYN2B, IQGAP3, IRAK1, IRAK2, IRF1, IRF7, IRF9, IRS1, IRX4, ISG15, ISG20, ISM1, ITGA1, ITGA11, ITGA2, ITGA3, ITGA5, ITGA6, ITGAV, ITGB1, ITGB4, ITGB5,
ITGBL1, ITM2A, ITM2B, ITM2C, ITPKB, ITPRID2, ITPRIP, ITPRIPL2, JAG1, JOSD2, JUN, JUP, KANK1, KAZALD1, KCMF1, KCNF1, KCNS3, KCTD11, KCTD2, KCTD5, KDELR2, KEAP1, KIAA0319, KIF18B, KIF2C,
KIF3C, KIFC1, KIFC3, KLF10, KLF2, KLF4, KLF7, KLHL21, KLHL42, KRCC1, KRT7, KRT80, KRTAP1-1, KRTAP1-3, KRTAP1-4, KRTAP1-5, KRTAP3-1, L1CAM, LAMA4, LAMB3, LAMC2, LAMP2, LAMP3, LAP3, LAPTM4A,
LAPTM5, LARP6, LBX1, LCP1, LDAF1, LDOC1, LGALS1, LGALS3BP, LHFPL6, LHX1, LHX2, LIMCH1, LIMK1, LIMS2, LIN37, LIPH, LMAN2, LMAN2L, LMNA, LMNB2, LMO2, LMX1B, LNPK, LOX, LOXL1,
LOXL2, LPAR1, LRFN3, LRIG1, LRP1, LRP10, LRP11, LRP5, LRRC20, LRRC75A, LRRC8A, LRRC8C, LRRK1, LSR, LY6K, LY96, LYPD1, LYPD3, LYPD6B, MAFB, MAFF, MAFG, MAGEB1, MAGEB2, MAGEB4,
MAIP1, MALL, MAML2, MAML3, MAN1B1, MAN2A2, MAN2B2, MANEAL, MAP1B, MAP3K14, MAP4K4, MAPK11, MAPK13, MAPKAPK2, MAPRE3, MAPT, MARCHF2, MARCHF4, MARCHF9, MARVELD1, MATN2, MAVS, MAX, MB21D2, MBOAT7,
MBP, MCAM, MCFD2, MCTP1, MDGA1, MEAK7, MED10, MED27, MEIS3, MEIS3P1, MEIS3P2, MELTF, MEPCE, MESD, MEX3D, MFF, MFGE8, MFHAS1, MFSD6, MGAT1, MGAT2, MGAT4B, MGAT5, MGAT5B, MGST3,
MICA, MICAL2, MICB, MID2, MILR1, MIS12, MKI67, MMD, MMP1, MMP14, MMP19, MMP2, MMP28, MOB4, MORC4, MOSPD3, MPP2, MRAP2, MRC2, MRFAP1, MRFAP1L1, MSANTD3, MSX1, MSX2, MT1X,
MT2A, MTCH1, MTCL2, MTLN, MTMR14, MVB12B, MX1, MX2, MXD3, MYADM, MYBL1, MYH9, MYLK, MYO1B, MYO5B, MZT2A, MZT2B, NAB1, NACAD, NACC2, NAGK, NANOS1, NANS, NAT14, NAV2,
NAV3, NCEH1, NCF2, NDOR1, NDRG1, NDUFB3, NECTIN1, NECTIN2, NEDD4L, NEK6, NELFB, NEMP2, NENF, NEO1, NES, NET1, NEURL1B, NF2, NFE2L3, NFKB2, NFKBIA, NFKBIE, NGF, NGFR, NHSL1,
NIBAN1, NIPAL1, NKIRAS2, NKX3-1, NKX3-2, NMI, NMNAT2, NMT2, NOCT, NOG, NOXA1, NPAS2, NPC2, NPDC1, NPPB, NPTXR, NQO1, NR1D1, NR1H2, NR2F1, NR2F2, NRG1, NRG2, NRGN, NRIP3,
NRM, NRP1, NSG1, NSMF, NT5C2, NT5C3B, NT5E, NT5M, NTAN1, NTN1, NTN4, NTNG2, NTSR1, NUAK1, NUAK2, NUDT14, NUDT18, NUP214, NXPE3, OAS1, OAS2, OAS3, OASL, OAZ2, OCIAD2,
OGFRL1, OLA1, OLFM1, OLFM2, OLFML2A, OPTN, ORAI1, ORAI2, ORMDL1, OSBPL3, OSGIN1, OST4, OTULINL, P2RY2, P3H1, P3H4, P4HA2, P4HB, PACC1, PACS1, PACS2, PAG1, PAK1, PANX2, PAPSS2,
PAQR5, PAQR7, PAQR8, PARD6A, PARP14, PARP3, PARP4, PARP9, PARVA, PAXX, PCDH1, PCDHGC3, PCGF6, PDCD1LG2, PDE2A, PDE4B, PDE6D, PDE9A, PDGFA, PDGFB, PDGFRL, PDK2, PDLIM3, PDLIM7, PDZD2,
PDZD4, PEA15, PEAR1, PECR, PFDN1, PGAM1, PGAM4, PGAP4, PGAP6, PGBD1, PGBD2, PGBD5, PGF, PGLS, PGM3, PGPEP1, PHC2, PHETA1, PHF19, PHF2, PHLDA1, PHLDA2, PHLDB2, PI4K2A, PI4K2B,
PID1, PIK3AP1, PIP, PIP5K1C, PKIA, PKIG, PKN1, PLA2G15, PLA2G4C, PLAC1, PLAC8, PLAGL2, PLAT, PLBD2, PLCD3, PLCG2, PLCXD2, PLEC, PLEK2, PLEKHA6, PLEKHB2, PLEKHG4, PLEKHM1, PLEKHO2, PLOD3,
PLSCR3, PLXNA1, PLXNA2, PMAIP1, PMEPA1, PML, PMP22, PMVK, PNKD, PNMA2, PODXL, POFUT1, POFUT4, POGLUT3, POLE3, POLE4, POLR2D, POLR2J, POLR2J2, POLR2J3, POM121, POM121B, POM121C, POMGNT2, POP7,
POPDC3, PPFIBP1, PPIF, PPIL3, PPP1R12C, PPP1R14C, PPP1R15A, PPP1R26, PPP1R3F, PPP1R7, PPP2R2C, PPP2R5D, PRADC1, PRAG1, PRCP, PRKAG2, PRKCE, PRNP, PROCR, PRR15, PRRC2B, PRRG4, PRRX2, PRSS12, PRXL2C,
PSG1, PSG3, PSG4, PSG6, PSG7, PSG8, PSG9, PSKH1, PSMB10, PSMB8, PSMB9, PSMD1, PSMD8, PSPC1, PSTPIP2, PTGER4, PTGR1, PTK7, PTPN1, PTPN18, PTPRE, PTPRF, PTPRH, PTPRJ, PTPRM,
PTX3, PWWP2B, PXDC1, PXDN, PXN, PYGB, QRICH2, QSOX1, QSOX2, RAB11B, RAB11FIP5, RAB13, RAB15, RAB32, RAB5C, RABGEF1, RAC2, RAET1E, RAET1G, RAET1L, RALB, RAPGEF1, RAPGEF3, RAPH1, RASA4,
RASA4B, RASSF3, RBM42, RBPJ, RDM1, RELA, RELB, RELL1, REPS2, RETREG1, RETREG2, RETREG3, RFC2, RFLNA, RFLNB, RGL1, RGMB, RGS10, RGS14, RGS19, RGS3, RGS7, RGS9, RHBDF1, RHBDF2,
RHEBL1, RHOC, RHOG, RIGI, RIN1, RIPK4, RNASE4, RNASEH2C, RND3, RNF103, RNF103-CHMP3, RNF114, RNF144A, RNF181, RNF182, RNF20, RNF208, RNF25, RNPEPL1, ROBO4, ROR1, RP9, RPL22L1, RPL37A, RPL37AP8,
RPS6KA4, RRAS, RRBP1, RSAD2, RTL5, RTN1, RTN4, RTP4, RUNDC1, RUNX1, RUSC2, S100A11, S100A6, S1PR1, S1PR2, S1PR3, S1PR5, SAA1, SAA2, SAMD10, SAMD4A, SAMD9L, SAMHD1, SAP30BP, SAP30L,
SAPCD2, SARDH, SASH1, SATB2, SCAMP4, SCARA3, SCG2, SCN8A, SCPEP1, SCRN1, SDC1, SDC2, SDC4, SDK1, SDSL, SEC16A, SEC61B, SECTM1, SEL1L3, SELENON, SELENOW, SEMA3A, SEMA3C, SEMA4B, SEMA4D,
SEMA4F, SEMA7A, SEPTIN8, SERINC1, SERINC2, SERPINA1, SERPINB5, SERPINB8, SERPINE1, SERPINE2, SERPINH1, SERTAD1, SEZ6L2, SFR1, SFXN3, SGCB, SGO2, SH2B3, SH2D2A, SH3BGRL3, SH3BP4, SH3RF2, SH3RF3, SH3TC2, SHB,
SHISA2, SHISAL1, SHROOM2, SIPA1, SIPA1L3, SIRPA, SLC10A3, SLC12A7, SLC12A9, SLC15A3, SLC1A1, SLC20A1, SLC26A2, SLC27A4, SLC29A1, SLC2A1, SLC31A2, SLC35C1, SLC35D2, SLC35G2, SLC38A10, SLC39A1, SLC39A13, SLC41A1, SLC44A1,
SLC45A3, SLC48A1, SLC52A1, SLC52A2, SLC5A6, SLC61A1, SLC67A1, SLC71A2, SLC7A11, SLC8B1, SLCO3A1, SLIT2, SLITRK6, SLMAP, SMAD3, SMAD6, SMC2, SMCO4, SMIM3, SMOX, SMPD1, SMPD4, SMPDL3A, SMURF2, SNAI2,
SNPH, SNX11, SNX17, SNX19, SNX33, SOCS1, SOCS2, SOCS5, SOD3, SORBS3, SOX17, SOX9, SP100, SP110, SP140, SP140L, SP5, SP6, SP8, SPACA9, SPACDR, SPAG9, SPATA20, SPATC1L, SPATS2L,
SPC24, SPC25, SPDL1, SPHK1, SPINDOC, SPOCD1, SPOCK1, SPR, SPRED2, SPRED3, SPRY2, SPRY4, SPTAN1, SPTBN1, SQOR, SQSTM1, SRC, SRGN, SRPX, SRPX2, SRXN1, SSH1, SSNA1, ST6GALNAC6, STAP2,
STARD10, STARD13, STARD3NL, STARD8, STAT1, STAT5A, STAT6, STC2, STEAP1, STEAP1B, STING1, STK10, STK16, STK17B, STK25, STK39, STK40, STMN3, STN1, STRADB, STX11, STX17, STX1A, STX4, STYK1,
STYXL1, SULF1, SULF2, SULT1A1, SULT1A2, SULT1A3, SULT1A4, SUMF2, SUMO1, SURF4, SUSD1, SUSD5, SVIL, SYCE2, SYDE1, SYNE3, SYNJ2, SYNPO, SYT11, SYTL4, TACC3, TACSTD2, TADA3, TAF6, TALDO1,
TAP1, TAPBPL, TBC1D1, TBC1D13, TBC1D19, TBC1D2, TBCC, TBX2, TCEAL1, TCF19, TCF7L1, TCN2, TDRD7, TECPR2, TEX10, TEX261, TGFA, TGFB1I1, TGFBI, TGFBR1, TGFBR2, TGM2, TGOLN2, THBD, THBS1,
THSD1, THSD4, TIGD5, TIMP2, TIMP3, TIMP4, TINAGL1, TIPARP, TIPE1, TJP2, TK1, TK2, TLN1, TLN2, TLR4, TM4SF1, TMBIM1, TMC8, TMED9, TMEM106C, TMEM121, TMEM127, TMEM132A, TMEM140, TMEM156,
TMEM171, TMEM18, TMEM185B, TMEM198, TMEM200B, TMEM203, TMEM214, TMEM219, TMEM237, TMEM245, TMEM255A, TMEM255B, TMEM35B, TMEM37, TMEM38A, TMEM40, TMEM43, TMEM54, TMEM71, TMEM74, TMEM87B, TMEM8B, TMOD1, TMOD3, TMSB10,
TMSB4X, TNC, TNFAIP3, TNFRSF10A, TNFRSF10B, TNFRSF10C, TNFRSF10D, TNFRSF12A, TNFRSF9, TNFSF12, TNFSF12-TNFSF13, TNFSF18, TNIP1, TNNT1, TNS3, TOLLIP, TOR1A, TOR1B, TOR4A, TOX2, TP53I11, TP73, TPBG, TPM1, TPM3,
TPM4, TPRN, TPSG1, TPST1, TRADD, TRAF1, TRAF2, TRAM2, TRANK1, TRAPPC1, TRAPPC6A, TRIB2, TRIM14, TRIM21, TRIM25, TRIM26, TRIM47, TRIM56, TRIM58, TRIM68, TRIM7, TRIM8, TRIO, TRIOBP, TRIP12,
TRIP6, TRMT2B, TRNP1, TRPC4AP, TSLIG3C, TSPAN14, TSPAN15, TSPAN4, TSPAN5, TSPAN8, TTC13, TTC7A, TTC9, TTLL11, TUBA1A, TUBA4A, TUBB2A, TUBB2B, TUBB4B, TUBGCP2, TUFT1, TWF2, TWIST2, TXK, TXN,
TYRO3, UACA, UAP1L1, UBA7, UBALD2, UBASH3B, UBD, UBE2E3, UBE2L6, UBE2Z, UBTD1, UBTF, UCK1, UGCG, UHRF1, ULBP1, ULBP2, ULBP3, UNC13D, UNC50, UNC93B1, UPF1, UPP1, URM1, UROS,
USB1, USP37, VAMP5, VAMP8, VASH1, VAT1, VAV2, VCL, VDR, VEGFC, VGF, VIM, VIT, VKORC1, VOPP1, VSIR, VWA5A, WBP1L, WDFY1, WDR1, WDR5, WDR62, WDSUB1, WFS1, WNT10A,
WNT7B, XDH, XRCC5, XYLT2, YIPF5, YKT6, ZBTB4, ZC3H12C, ZC3H15, ZC3HAV1, ZDBF2, ZDHHC14, ZDHHC18, ZDHHC23, ZDHHC4, ZER1, ZFAND2B, ZFP36L2, ZG16B, ZMIZ2, ZNF142, ZNF185, ZNF189, ZNF319, ZNF358,
ZNF365, ZNF367, ZNF395, ZNF408, ZNF418, ZNF467, ZNF469, ZNF488, ZNF503, ZNF511, ZNF512B, ZNF574, ZNF618, ZNF622, ZNF646, ZNF689, ZNF696, ZNF697, ZNF703, ZNF704, ZNF768, ZNF827, ZNFX1, ZNHIT1, ZSWIM4,
ZWINT

Gene list: PMC7052373-Table 2.Xlsx-Up 5-8F-DDP Vs 5-8F-Unnamed 1
Study: PMC7052373
